Set: tRNA metabolic process (GO:0006399)
Species: Caenorhabditis elegans
Database: WormEnrichr library GO Biological Process GeneRIF
Set type: genes linked to the term through PubMed papers that mention both

Genes (15):
- age-1 (Phosphatidylinositol 3-kinase age-1)
- daf-16 (Forkhead box protein O)
- gars-1 (Glycine--tRNA ligase)
- gcn-2 (Eukaryotic translation initiation factor 2-alpha kinase gcn-2)
- hlh-30 (Helix-loop-helix protein 30)
- let-7 (ncRNA)
- mtcu-1 (TrmE-type G domain-containing protein)
- mtcu-2 (Protein MTO1 homolog, mitochondrial)
- mttu-1 (putative mitochondrial tRNA-specific 2-thiouridylase 1)
- prmt-1 (Protein arginine N-methyltransferase 1)
- prmt-5 (Protein arginine N-methyltransferase 5)
- rtcb-1 (RNA-splicing ligase RtcB homolog)
- snpc-4 (snRNA-activating protein complex subunit 4 homolog)
- sup-7 (tRNA-Trp)
- xbp-1 (X-box-binding protein 1)
